Methylmalonyl-CoA mutase (MMUT)
Therapeutic Target Database, successful target

Gene: MUT
Synonyms: Methylmalonyl-CoA isomerase; MUT; MCM
Class: Intramolecular transferases
EC number: EC 5.4.99.2
Function: Involved in the degradation of several amino acids, odd- chain fatty acids and cholesterol via propionyl-CoA to the tricarboxylic acid cycle. MCM has different functions in other species.

Drugs by highest clinical status
Approved: Hydroxocobalamin (cofactor)
Phase 1/2: mRNA-3704
